Organism: Homo sapiens
Source: Enrichr library DisGeNET
Set type: genes associated with a disease
Resource: https://www.disgenet.org

Genes (52):
- ABL1 (ABL proto-oncogene 1, non-receptor tyrosine kinase)
- ALK (ALK receptor tyrosine kinase)
- AQP1 (aquaporin 1 (Colton blood group))
- AR (androgen receptor)
- BCR (BCR activator of RhoGEF and GTPase)
- CALR (calreticulin)
- CBL (Cbl proto-oncogene)
- CD177 (CD177 molecule)
- COX8A (cytochrome c oxidase subunit 8A)
- CPB2 (carboxypeptidase B2)
- CXCL12 (C-X-C motif chemokine ligand 12)
- CXCR4 (C-X-C motif chemokine receptor 4)
- DAAM1 (dishevelled associated activator of morphogenesis 1)
- ELANE (elastase, neutrophil expressed)
- EPO (erythropoietin)
- FANCB (FA complementation group B)
- HBB (hemoglobin subunit beta)
- HP (haptoglobin)
- HSP90AA1 (heat shock protein 90 alpha family class A member 1)
- IFNA1 (interferon alpha 1)
- IFNA13 (interferon alpha 13)
- IFNA2 (interferon alpha 2)
- IFNG (interferon gamma)
- IL4 (interleukin 4)
- IL6 (interleukin 6)
- JAK2 (Janus kinase 2)
- JAK3 (Janus kinase 3)
- KANK1 (KN motif and ankyrin repeat domains 1)
- LMNA (lamin A/C)
- MIR145 (microRNA 145)
- MIR146A (microRNA 146a)
- MIR490 (microRNA 490)
- MPL (MPL proto-oncogene, thrombopoietin receptor)
- NAAA (N-acylethanolamine acid amidase)
- NF1 (neurofibromin 1)
- NFE2 (nuclear factor, erythroid 2)
- PAEP (progestagen associated endometrial protein)
- PDGFRB (platelet derived growth factor receptor beta)
- PMM2 (phosphomannomutase 2)
- RARS1 (arginyl-tRNA synthetase 1)
- RPS14 (ribosomal protein S14)
- RPS19 (ribosomal protein S19)
- RUNX1 (RUNX family transcription factor 1)
- SF3B1 (splicing factor 3b subunit 1)
- SH2B3 (SH2B adaptor protein 3)
- STING1 (stimulator of interferon response cGAMP interactor 1)
- TFRC (transferrin receptor)
- THPO (thrombopoietin)
- TPO (thyroid peroxidase)
- TRAF6 (TNF receptor associated factor 6)
- TYMP (thymidine phosphorylase)
- ZMPSTE24 (zinc metallopeptidase STE24)

Gene set: Thrombocytosis
